# threonine-type endopeptidase activity (GO:0004298)

Organism: Homo sapiens
Source: miEAA, GO Annotations indirect mature

microRNAs (8):
- hsa-miR-100-3p
- hsa-miR-124-3p
- hsa-miR-15a-5p
- hsa-miR-15b-5p
- hsa-miR-16-5p
- hsa-miR-195-5p
- hsa-miR-26b-5p
- hsa-miR-4503
